Organism: Homo sapiens
Source: ChEA3 tissue library, urinary
Content: genes co-expressed with the factor in samples of this tissue

Co-expressed genes (300):
FRK, POU5F2, ZNF562, B4GALNT2, POC1B, TIGD1, HLA-DQA1, NXNL2, EFHC1, INTU, NOPCHAP1, ERVW-1, DDHD1, ADAM32, GSTO2, SPATA6L, ASTN2, ZNF611, ZC3H11D, ZNF37A, PRDM7, SHISA9, ZNF480, SZT2, FAM241A,
ZDHHC15, CTD-2554C21.2, ALG11, ZNF280D, KYNU, CCDC125, FSIP2, AC073333.1, ALPK1, TPH2, CFAP69, AC009060.1, TEX9, LCLAT1, RP1-76C18.1, RPAP2, PGBD2, CYB5R4, TECRL, AKR1B15, CCDC144A, EFCAB3, ATP9B, RP11-124L9.2, ODF2L,
CCDC83, CCDC30, CCDC122, FAM228B, PUS7L, KIAA1328, ZNF37BP, ZSCAN30, CCDC169, IGFL4, CDKL5, KPNA5, TMC2, REL, SFT2D2, LCN15, MTRFR, ZNF585A, ZNF519, DYNAP, ANKRD20A19P, RP11-484L7.2, TCAF2, AL023806.1, RP11-453N18.1,
INO80C, APOL4, ABCA9, TRAPPC3L, C12orf76, ZNF471, NPAP1, ZNF571, RP11-47I22.4, MIPOL1, FNTA, CYP3A5, CCDC90B, SLFN12L, FGF13, EFCAB5, ZNF429, ZNF780A, WDPCP, UGGT2, DLEU1, ZFP14, NEDD4, ZNF670-ZNF695, SPTLC3,
EFCAB6, ZNF788P, ADAMTSL3, ADGB, AP002962.1, EPPIN, AL136097.1, CLN5, SCART1, STK33, C4BPB, KLRD1, UNC80, KCNV1, SULT1B1, TMEM212, CFLAR, ZNF44, ABCC9, FBXO15, ZNF708, FAM47E, ZNF470, PPIP5K2, ZNF321P,
TPM3P9, KLF8, SRD5A1, RP11-749H20.3, MAB21L3, CSPG4P12, ACOT11, AAK1, TRIM4, ZNF439, ZNF736, TFPI, SHC4, ZNF506, CYB5R5, NFX1, GCSAML, MLANA, AMN1, ATP10B, SERPINA10, RP11-15J10.8, GADL1, CYP46A1, OLA1P3,
ATXN3, RNASEL, ZNF808, GALR1, ASB3, UTS2B, SLC22A25, KRABD5, ZNF100, MYLK3, GOLGA2P5, PARP15, ACSF3, TMEM182, NEGR1, RABGAP1L, ACTR3C, KIAA2012, ZNF91, VPS13B, RDH16, LHFPL5, RP11-536C10.3, PCDHA4, HTRA4,
WHAMMP3, AC008072.1, STK31, BAZ2B, PDE6A, ZNF717, ZNF528, HTN1, WTIP, RP11-619A10.1, HELB, CRACR2A, WHAMMP2, KCNB1, DMAC2L, RP11-1023L17.1, CHRM5, NAPG, RSKR, BCAS3, HTN3, CTD-2311M21.2, ZNF43, ARID1B, NAIP,
ZNF224, ZNF333, SIDT1, PLEKHA5, DELEC1, TTC7B, MBD5, RP11-455G16.1, TBCK, INTS6, DNAJC10, TET2, CATSPERB, LINS1, HERC2P9, TRIM66, NAALADL2, ZNF264, PFN1P2, LIMD1, ZNF426, ZNF83, ZNF814, RPL3L, ANKMY1,
TOGARAM2, HLA-L, GSDMB, ARHGAP15, ZNF440, ACP6, SPATA31G1, RP11-646I6.3, OPHN1, ZNF626, FAM227B, SMG1, AVL9, SLC35A3, KCNE4, RASEF, ARHGEF9, ZNF320, EML6, USP33, PEAK1, MYORG, STK3, ZNF549, GVQW1,
PATE4, CCSER1, CA5B, CAPS2, NADSYN1, ZNF621, GK5, RUFY2, HNRNPA1P54, SPG11, CTCFL, ESR2, ZNF292, TRIM38, ZNF26, GDAP2, RP11-188C12.2, MCTP2, PPP5D1P, LPP, WFDC1, TBC1D8B, C8orf34, CACNA1D, SPINK9,
B3GAT1, SPDYE10, TRIM13, FAM186A, BBIP1, SDCCAG8, OMG, CECR7, LINC02898, ALOX12P2, ZNF441, ZBTB37, POFUT3, VNN3P, TMEM236, POLR2J2, REDIC1, IQCF3, TEX35, CSMD3, SCAF11, FER, TTC34, ZNF799, AC000367.1

Transcription factor: ZNF493 (zinc finger protein 493)
